Curated Gene Ontology annotations of one organism
Evidence codes: EXP inferred from experiment; IC inferred by curator; IDA direct assay

linoleate 11-lipoxygenase activity (molecular function, GO:0050584)
- Q8X150 (Manganese lipoxygenase): enables, IDA PMID:10751400; enables, IDA PMID:9582345

extracellular region (cellular component, GO:0005576)
- Q8X150: located in, EXP PMID:12047377; located in, EXP PMID:9582345

linoleic acid metabolic process (biological process, GO:0043651)
- Q8X150: involved in, IC PMID:10751400

Organism: Gaeumannomyces tritici
